Organism: Arabidopsis thaliana
Source: Gene Ontology annotations
Aspect: molecular function
Evidence codes: IDA direct assay

Genes annotated directly (1):
- AT1G19340: enables, IDA PMID:36163360

Further genes annotated to more specific terms (1):
FIO1

GO term: snRNA methyltransferase activity
Catalysis of the transfer of a methyl group from a donor to a nucleoside residue in an snRNA molecule.
Identifier: GO:0106346
Parent terms: is a RNA methyltransferase activity
Child terms with annotated genes: U6 snRNA (adenine(43)-N6)-methyltransferase activity (1)
